Organism: Pseudomonas aeruginosa PAO1
Source: Gene Ontology annotations
Aspect: biological process
Evidence codes: IBA biological aspect of ancestor; IEA electronic annotation

Genes annotated directly (4):
- accA (acetyl-CoA carboxylase carboxyltransferase subunit alpha): involved in, IBA; IEA
- accC (acetyl-CoA carboxylase biotin carboxylase subunit): involved in, IEA
- accD (acetyl-CoA carboxylase carboxyltransferase subunit beta): involved in, IBA; IEA
- PA5436 (acetyl-CoA carboxylase subunit alpha): involved in, IEA

GO term: malonyl-CoA biosynthetic process
The chemical reactions and pathways resulting in the formation of malonyl-CoA, the S-malonyl derivative of coenzyme A.
Identifier: GO:2001295
Synonyms: malonyl-CoA anabolism; malonyl-CoA biosynthesis; malonyl-CoA formation; malonyl-CoA synthesis
Parent terms: is a acyl-CoA biosynthetic process; is a malonyl-CoA metabolic process
